Organism: Homo sapiens
Source: Harmonizome dataset TargetScan Predicted Conserved microRNA Targets
Set type: microRNA
Association: target gene-microRNA associations predicted using conserved miRNA seed sequences
Measurement: association by computational motif search

Genes (163):
ASPH, LENG8, TPM4, CADPS, PDZK1, E2F2, WDR44, RIOX1, EEF1A1, RPS6KC1, VPS11, C1orf56, YTHDC2, ARL15, CIBAR2, ENSA, FAM222B, STX4, MACF1, LHX6, PURA, CBLL1, BCORL1, BORCS6, TOMM40,
PNMA2, FBXO9, IGSF1, CLTC, LYPD5, CIMIP2B, ASXL2, PNPLA1, FNBP1, MCUR1, SMAD3, BNIP5, UBE2E3, CCDC25, JPH2, ARIH1, EHD2, HAUS5, TPM3, NCAPG, STRIP2, SUSD6, PPIA, SALL2, DUSP3,
KCNS1, GABARAPL1, BBS5, CDK2AP2, GPI, NPPA, PRIMA1, SPTY2D1, HMGB3, ETV6, ZNF746, DENND1A, PTCHD1, ABLIM3, CNNM3, TMTC4, BACE1, UBE3B, NRF1, STXBP4, SIX4, ASCL1, LRRC4, TEAD1, LRCH1,
RNF31, UBE2Z, PLXND1, RAP1B, COG5, PDE1B, GOLGA7B, GOPC, MICAL3, ESRRB, GPC6, TENM1, N4BP3, PRPF40A, BBS4, NR3C1, ADAMTS6, TMEM106A, PSMF1, TMED10, HLF, SUV39H1, SMAP2, SLC2A4, CAB39,
GIT1, SLC45A3, ERBB4, ARX, UBE3D, SH2B3, UPF1, ADAMTS4, FAM168A, STRN, ARK2C, PHF21A, PCDH1, GPAT4, KPNA6, PALM2AKAP2, FBXO48, DCC, MGAT5B, CARM1, TAOK1, CC2D1B, ZDHHC9, C2CD2L, ANKRD52,
CCDC9B, KDELR2, FIMP1, FOXP2, ZNF704, ZNF827, CAMK2N2, DPH3, NTN1, ABL2, SPEG, CEP44, ADAM19, ARID3B, BTG1, ZNF747, UBE2QL1, PLEKHA6, BCL2L1, HUNK, AAK1, NFIX, DTX4, ZFAND5, NSMF,
HEYL, SREK1IP1, SCAI, CNOT6L, SMPD3, POU2F1, LUZP1, NFIB, SPRED1, ILDR2, RIMKLA, NDOR1, DLG2

Set: hsa-miR-3907
Link: http://www.targetscan.org/cgi-bin/targetscan/vert_70/targetscan.cgi?mirg=hsa-miR-3907
